# GOBP_RESPONSE_TO_TYPE_III_INTERFERON

Organism: Homo sapiens
Source: MSigDB 2026.2.Hs, GO biological process

response to type III interferon

Members (10):
- IFNG (interferon gamma)
- IFNGR1 (interferon gamma receptor 1)
- IFNGR2 (interferon gamma receptor 2)
- IFNL1 (interferon lambda 1)
- IFNL2 (interferon lambda 2)
- IFNL3 (interferon lambda 3)
- IFNL4 (interferon lambda 4 (gene/pseudogene))
- IFNLR1 (interferon lambda receptor 1)
- IL10RB (interleukin 10 receptor subunit beta)
- SHFL (shiftless antiviral inhibitor of ribosomal frameshifting)

Exact source: GO:0034342
